Gene list: 16618722-SuppTable2
Species: Homo sapiens
Database: Harmonizome dataset GeneSigDB Published Gene Signatures
Study: PMID:16618722
Link: http://genesigdb.org/genesigdb/signaturedetail.jsp?signatureId=16618722-SuppTable2
Set type: PubMedID
Association: gene-PubMedID associations by PubMedID of publication reporting gene signature
Measurement: association by data aggregation

Genes (202):
SOS1 NYNRIN ARHGEF7 PSMB9 SP2 PALM NEBL CALHM2 NCOR2 TRPV2 EGFR TAGLN TRAF3IP3 RAPGEF5 HLA-DPB1 NLGN1 LRATD1 ZNF880 MLPH PKD1 TNC CREB3L1 KLF9 OAF HK2
ZNRF1 SAT1 LAMA5 PHF21A CCNB2 KIF27 CDC14B DUSP10 GPC1 BCR MKNK2 NTNG1 LACRT MYLIP PCGF1 KLF15 SLC2A3 LY6K KDM4B PIDD1 GSTM1 GGT6 MIR7-3HG PLA2R1 DDR1
AKR1C2 FAM120C CHRNA3 CTSH NUP210 ADAM19 ITGB4 SLC30A1 TGFBI SH2D3C ZNF416 CCDC152 THSD4 SMG6 CREBRF IGFBP5 GDPD5 ABCA1 GSTM3 CITED2 ESS2 FUT8 NFATC2 SYS1 KRT19
HMGA1 PRDM15 INF2 BHMT SETD9 TSSK6 C19orf18 IL3RA SYCE3 RAD1 VEPH1 ZNF517 PSPH SIX3 NES MME SERPINB9 ARHGEF17 RGS3 STMN3 EFNA3 PDLIM1 NQO2 MIB2 BCL6
CCNG2 PRSS3 SLIT2 STK35 COL5A1 CALR NR1D1 UNKL SALL3 CFAP276 ZER1 CDC42EP3 PIM1 CLDN7 FHOD3 PIK3R3 SRPX INSR ZCWPW1 RIPK4 GLDC PRODH ANGPTL2 CDC42BPB SFRP1
MFAP2 COPS8 ARRDC2 VCAN HOPX TLE2 MARK4 TNFRSF1A TNFRSF6B EFNA1 POU2AF1 SEMA4C CHST1 EMX2OS KRT81 LIX1 ISG20 ESPL1 LPL SPAG6 ITPR1 STMN2 IRF4 AURKAIP1 DUSP4
NOC4L DMD CD59 TWIST2 DCTN2 MEX3A CLPB HEXIM1 TSC22D1 C10orf53 CYP1A1 SLC25A35 HIPK2 COL18A1 BASP1 CIMAP1A ZNF792 CDCP1 ABCG1 IL15RA NGEF SERF1A PDE3A GBP3 DLL4
RNF19B ST8SIA4 KHNYN HOXA5 ADA MPZL2 CELF5 CXCR4 CDR2L COX8C SEMA3C LRRC4C GNAS ARAP2 MYO10 SURF1 CDH17 SDC1 SEC14L2 ZKSCAN4 GJA4 BAZ2A WDR91 SPINT1 EFNB2
SEMA4B ITPKB
